T0070907
Homo sapiens, Probes & Drugs

Targets (6):
- CYP3A4 (cytochrome P450 family 3 subfamily A member 4): biochemical pActivity 5.9
- PPARG (peroxisome proliferator activated receptor gamma): inhibitor, antagonist; covalent; biochemical pActivity 9.0; cellular pActivity 7.42
- PPARA (peroxisome proliferator activated receptor alpha): cellular pActivity 5.53
- ALOX15 (arachidonate 15-lipoxygenase): biochemical pActivity 4.4
- MAPK1 (mitogen-activated protein kinase 1): biochemical pActivity 4.4
- RORC (RAR related orphan receptor C): biochemical pActivity 4.75
